GO term: microvillus organization
Species: Mus musculus
Database: Gene Ontology annotations
Description: A process that is carried out at the cellular level which results in the assembly, arrangement of constituent parts, or disassembly of a microvillus, a thin cylindrical membrane-covered projection on the surface of a cell.
Identifier: GO:0032528
Synonyms: microvillus organisation
Parent terms: is a plasma membrane bounded cell projection organization
Child terms with annotated genes: microvillus assembly (7)
Aspect: biological process
Evidence codes: IBA biological aspect of ancestor; IMP mutant phenotype

Genes annotated directly (5):
- Ehbp1l1 (EH domain binding protein 1-like 1): acts upstream of or within, IMP PMID:26833786
- Gldn (gliomedin): acts upstream of or within, IMP (occurs in myelinating Schwann cell; occurs in sciatic nerve) PMID:20188654
- Prom1 (prominin 1): involved in, IBA
- Prom2 (prominin 2): involved in, IBA
- Ptpn11 (protein tyrosine phosphatase, non-receptor type 11): acts upstream of or within, IMP PMID:24675817

Further genes annotated to more specific terms (7):
Espn, Ezr, Mamdc4, Myo1a, Nherf1, Rdx, Stx2
